Organism: Candida dubliniensis CD36
Source: Gene Ontology annotations
Aspect: molecular function
Evidence codes: IEA electronic annotation

Genes annotated directly (2):
- CD36_70630 (nucleotide diphosphatase): enables, IEA
- HAM1: enables, IEA

GO term: nucleoside triphosphate diphosphatase activity
Catalysis of the reaction: a nucleoside triphosphate + H2O = a nucleotide + H+ + diphosphate.
Identifier: GO:0047429
Synonyms: nucleoside-triphosphate diphosphatase activity; nucleoside-triphosphate diphosphohydrolase activity; nucleoside-triphosphate pyrophosphatase activity
Parent terms: is a pyrophosphatase activity
